human immunodeficiency virus infectious disease
Xenopus laevis, Alliance of Genome Resources disease annotations

A viral infectious disease that results in destruction of immune system, leading to life-threatening opportunistic infections and cancers, has material basis in Human immunodeficiency virus 1 (Lentivirus humimdef1) or Human immunodeficiency virus 2 (Lentivirus humimdef2), which are transmitted by sexual contact, transmitted by transfer of blood, semen, vaginal fluid, pre-ejaculate, or breast milk, transmitted by congenital method, and transmitted by contaminated needles. The virus infects helper T cells (CD4+ T cells) which are directly or indirectly destroyed, macrophages, and dendritic cells. The infection has symptom diarrhea, has symptom fatigue, has symptom fever, has symptom vaginal yeast infection, has symptom headache, has symptom mouth sores, has symptom muscle aches, has symptom sore throat, and has symptom swollen lymph glands.

Identifier: DOID:526
Synonyms: HIV Infection; HIV Infections; HTLV-III Infection; HTLV III Infections; HTLV-III-LAV Infection; T lymphotropic virus type III infections, human
Parent terms: is a primary immunodeficiency disease; is a Viral Sexually Transmitted Diseases; is a Lentivirus Infections
Child terms with annotated genes: acquired immunodeficiency syndrome (12)
Evidence codes: IEA electronic annotation

Associated genes (81):
- socs3.L (suppressor of cytokine signaling 3 L homeolog): marker via orthology, IEA based on SOCS3 (Hsa)
- crp.2.S (C-reactive protein, pentraxin-related, gene 2 S homeolog): implicated via orthology, IEA based on CRP (Hsa)
- prf1.L (perforin 1 L homeolog): marker via orthology, IEA based on PRF1 (Hsa)
- socs3.S (suppressor of cytokine signaling 3 S homeolog): marker via orthology, IEA based on SOCS3 (Hsa)
- crp.L (C-reactive protein, pentraxin-related L homeolog): implicated via orthology, IEA based on CRP (Hsa)
- c3.L (complement C3 L homeolog): marker via orthology, IEA based on C3 (Hsa)
- tlr3.L (toll like receptor 3 L homeolog): implicated via orthology, IEA based on TLR3 (Hsa)
- ppia.L (peptidylprolyl isomerase A (cyclophilin A) L homeolog): implicated via orthology, IEA based on PPIA (Hsa)
- kmt2e.S (lysine (K)-specific methyltransferase 2E S homeolog): marker via orthology, IEA based on KMT2E (Hsa)
- il21r.L (interleukin 21 receptor L homeolog): implicated via orthology, IEA based on IL21R (Hsa)
- cxcl10.L (C-X-C motif chemokine ligand 10 L homeolog): marker via orthology, IEA based on CXCL10 (Hsa)
- cd40lg.S (CD40 ligand (TNF superfamily, member 5, hyper-IgM syndrome) S homeolog): implicated via orthology, IEA based on CD40LG (Hsa)
- cd40lg.L (CD40 ligand (TNF superfamily, member 5, hyper-IgM syndrome) L homeolog): implicated via orthology, IEA based on CD40LG (Hsa)
- serpina1.S (serpin peptidase inhibitor, clade A (alpha-1 antiproteinase, antitrypsin), member 1 S homeolog): implicated via orthology, IEA based on SERPINA1 (Hsa)
- socs3l.S (suppressor of cytokine signaling 3-Like S homeolog): marker via orthology, IEA based on SOCS3 (Hsa)
- c3.S (complement C3 S homeolog): marker via orthology, IEA based on C3 (Hsa)
- nefm.L (neurofilament medium chain L homeolog): implicated via orthology, IEA based on NEFM (Hsa)
- bace1.L (beta-site APP-cleaving enzyme 1 L homeolog): marker via orthology, IEA based on BACE1 (Hsa)
- ccr2.L (chemokine (C-C motif) receptor 2 L homeolog): implicated via orthology, IEA based on CCR2 (Hsa)
- serpina1.L (serpin peptidase inhibitor, clade A (alpha-1 antiproteinase, antitrypsin), member 1 L homeolog): implicated via orthology, IEA based on SERPINA1 (Hsa)
- kmt2e.L (lysine (K)-specific methyltransferase 2E L homeolog): marker via orthology, IEA based on KMT2E (Hsa)
- mfn1.S (mitofusin 1 S homeolog): marker via orthology, IEA based on MFN1 (Hsa)
- ifng.L (interferon gamma L homeolog): implicated via orthology, IEA based on IFNG (Hsa)
- cxcl10.S (C-X-C motif chemokine ligand 10 S homeolog): marker via orthology, IEA based on CXCL10 (Hsa)
- ccl5.L (chemokine (C-C motif) ligand 5 L homeolog): implicated via orthology, IEA based on CCL5 (Hsa)
- mbl2.L (mannose binding lectin 2 L homeolog): implicated via orthology, IEA based on MBL2 (Hsa)
- socs1.S (suppressor of cytokine signaling 1 S homeolog): marker via orthology, IEA based on SOCS1 (Hsa)
- cxcl8a.L (C-X-C motif chemokine ligand 8a gene 1 L homeolog): marker via orthology, IEA based on CXCL8 (Hsa)
- il10.S (interleukin 10 S homeolog): implicated via orthology, IEA based on IL10 (Hsa) | marker via orthology, IEA based on IL10 (Hsa)
- socs3l.L (suppressor of cytokine signaling 3-Like L homeolog): marker via orthology, IEA based on SOCS3 (Hsa)
- cxcl12.L (C-X-C motif chemokine ligand 12 L homeolog): implicated via orthology, IEA based on CXCL12 (Hsa)
- bace1.S (beta-site APP-cleaving enzyme 1 S homeolog): marker via orthology, IEA based on BACE1 (Hsa)
- il6.L (interleukin 6 L homeolog): marker via orthology, IEA based on IL6 (Hsa)
- pdcd1.S (programmed cell death 1 S homeolog): marker via orthology, IEA based on PDCD1 (Hsa)
- lepr.L (leptin receptor L homeolog): marker via orthology, IEA based on LEPR (Hsa)
- adipoq.L (adiponectin, C1Q and collagen domain containing L homeolog): marker via orthology, IEA based on ADIPOQ (Hsa)
- vdr.L (vitamin D receptor L homeolog): implicated via orthology, IEA based on VDR (Hsa)
- il21r.S (interleukin 21 receptor S homeolog): implicated via orthology, IEA based on IL21R (Hsa)
- gc.S (group-specific component (vitamin D binding protein) S homeolog): implicated via orthology, IEA based on GC (Hsa)
- ccr2.S (chemokine (C-C motif) receptor 2 S homeolog): implicated via orthology, IEA based on CCR2 (Hsa)
- socs1.L (suppressor of cytokine signaling 1 L homeolog): marker via orthology, IEA based on SOCS1 (Hsa)
- nefm.S (neurofilament medium chain S homeolog): implicated via orthology, IEA based on NEFM (Hsa)
- cd40.L (CD40 molecule, TNF receptor superfamily member 5 L homeolog): marker via orthology, IEA based on CD40 (Hsa)
- cyp2b6.L (cytochrome P450 family 2 subfamily B member 6 L homeolog): implicated via orthology, IEA based on CYP2B6 (Hsa)
- app.L (amyloid beta precursor protein L homeolog): marker via orthology, IEA based on APP (Hsa)
- atm.L (ATM serine/threonine kinase L homeolog): marker via orthology, IEA based on ATM (Hsa)
- il10.L (interleukin 10 L homeolog): marker via orthology, IEA based on IL10 (Hsa) | implicated via orthology, IEA based on IL10 (Hsa)
- aicda.L (activation-induced cytidine deaminase L homeolog): marker via orthology, IEA based on AICDA (Hsa)
- fas.S (Fas cell surface death receptor S homeolog): implicated via orthology, IEA based on FAS (Hsa)
- il18.L (interleukin 18 gene 1 L homeolog): marker via orthology, IEA based on IL18 (Hsa) | implicated via orthology, IEA based on IL18 (Hsa)
- abce1.L (ATP binding cassette subfamily E member 1 L homeolog): implicated via orthology, IEA based on ABCE1 (Hsa)
- tnf.S (tumor necrosis factor S homeolog): marker via orthology, IEA based on TNF (Hsa)
- il6.S (interleukin 6 S homeolog): marker via orthology, IEA based on IL6 (Hsa)
- sting1.S (stimulator of interferon response cGAMP interactor 1 S homeolog): marker via orthology, IEA based on STING1 (Hsa)
- app.S (amyloid beta precursor protein S homeolog): marker via orthology, IEA based on APP (Hsa)
- mki67.L (marker of proliferation Ki-67 L homeolog): implicated via orthology, IEA based on MKI67 (Hsa)
- mmp1.S (matrix metallopeptidase 1 S homeolog): implicated via orthology, IEA based on MMP1 (Hsa)
- cxcl12.S (C-X-C motif chemokine ligand 12 S homeolog): implicated via orthology, IEA based on CXCL12 (Hsa)
- cxcl8a.S (C-X-C motif chemokine ligand 8a gene 1 S homeolog): marker via orthology, IEA based on CXCL8 (Hsa)
- abce1.S (ATP binding cassette subfamily E member 1 S homeolog): implicated via orthology, IEA based on ABCE1 (Hsa)
- ppia.S (peptidylprolyl isomerase A (cyclophilin A) S homeolog): implicated via orthology, IEA based on PPIA (Hsa)
- mfn1.L (mitofusin 1 L homeolog): marker via orthology, IEA based on MFN1 (Hsa)
- selp.L (selectin P L homeolog): marker via orthology, IEA based on SELP (Hsa)
- lepr.S (leptin receptor S homeolog): marker via orthology, IEA based on LEPR (Hsa)
- mki67.S (marker of proliferation Ki-67 S homeolog): implicated via orthology, IEA based on MKI67 (Hsa)
- ifng.S (interferon gamma S homeolog): implicated via orthology, IEA based on IFNG (Hsa)
- cd40.S (CD40 molecule, TNF receptor superfamily member 5 S homeolog): marker via orthology, IEA based on CD40 (Hsa)
- il18.S (interleukin 18 gene 1 S homeolog): implicated via orthology, IEA based on IL18 (Hsa) | marker via orthology, IEA based on IL18 (Hsa)
- vdr.S (vitamin D receptor S homeolog): implicated via orthology, IEA based on VDR (Hsa)
- selp.S (selectin P S homeolog): marker via orthology, IEA based on SELP (Hsa)
- nefl.S (neurofilament light chain S homeolog): marker via orthology, IEA based on NEFL (Hsa)
- ccl5.S (chemokine (C-C motif) ligand 5 S homeolog): implicated via orthology, IEA based on CCL5 (Hsa)
- crp.4.L (C-reactive protein, pentraxin-related, gene 4 L homeolog): implicated via orthology, IEA based on CRP (Hsa)
- adipoq.S (adiponectin, C1Q and collagen domain containing S homeolog): marker via orthology, IEA based on ADIPOQ (Hsa)
- tnf.L (tumor necrosis factor L homeolog): marker via orthology, IEA based on TNF (Hsa)
- crp.2.L (C-reactive protein, pentraxin-related, gene 2 L homeolog): implicated via orthology, IEA based on CRP (Hsa)
- clec4m.L (C-type lectin domain family 4 member M L homeolog): implicated via orthology, IEA based on CLEC4M (Hsa)
- mmp1.L (matrix metallopeptidase 1 L homeolog): implicated via orthology, IEA based on MMP1 (Hsa)
- pdcd1.L (programmed cell death 1 L homeolog): marker via orthology, IEA based on PDCD1 (Hsa)
- nefl.L (neurofilament light chain L homeolog): marker via orthology, IEA based on NEFL (Hsa)
- aicda.S (activation-induced cytidine deaminase S homeolog): marker via orthology, IEA based on AICDA (Hsa)

Further genes annotated to more specific terms (10):
arhgap44.L arhgap44.S ercc2.L ido2.L igf2.L igf2.S mhc1-uaa.L ncr3.L tnfrsf1a.L tnfrsf1a.S
